# dorsal longitudinal anastomotic vessel

Organism: Danio rerio
Source: FishEnrichr library Phenotype GeneRIF Predicted zscore
Set type: genes predicted for the term from their co-expression with genes already linked to it

Genes (78):
adgra2, ahr2, angptl2b, bmp10, cav1, cavin1b, ccdc80, cdh5, cmlc1, creb3l2, ctnna1, dhh, dll4, dusp6, ednraa, egfl7, ehd1b, epas1b, erg, flii, flt1, fosl2, foxc1b, gas6, gata5,
gna12a, heg1, hes1, hmcn2, hspa12b, hspb11, hspb7, igf2b, il6st, itga5, kank2, kdr, kdrl, klf2b, klf6a, krt8, ltbp3, mcamb, msna, mvp, mylk3, myo18ab, myo1cb, notch1b, notch2,
nppa, pard6gb, piezo1, plod1a, popdc2, prdm5, rasgrp4, rhoua, rock2a, sele, serpine1, smad3a, sox18, sox7, spry4, srgap2, tek, tfpi2, tgfb1a, tgfb3, tie1, tmem88a, tnfrsf1a, trpv4, urp1,
vclb, wnt4, yap1
